microRNA set: Slc6a1
Species: Mus musculus
Database: miEAA, miRTarBase mature

microRNAs (4):
mmu-miR-136-5p, mmu-miR-362-5p, mmu-miR-425-5p, mmu-miR-758-3p
